microRNA set: Sri
Species: Mus musculus
Database: miEAA, NPInter mature

microRNAs (13):
- mmu-miR-6353
- mmu-miR-322-5p
- mmu-miR-503-5p
- mmu-miR-15a-5p
- mmu-miR-1907
- mmu-miR-16-5p
- mmu-miR-497a-5p
- mmu-miR-15b-5p
- mmu-miR-6419
- mmu-miR-6342
- mmu-miR-127-3p
- mmu-miR-6394
- mmu-miR-195a-5p
